regulation of lipid transport
Bos taurus, Gene Ontology annotations

Any process that modulates the frequency, rate or extent of the directed movement of lipids into, out of or within a cell, or between cells, by means of some agent such as a transporter or pore.

Identifier: GO:0032368
Parent terms: is a regulation of transport; is a regulation of lipid localization
Regulates: regulates lipid transport
Child terms with annotated genes: negative regulation of lipid transport (12); positive regulation of lipid transport (30); regulation of sterol transport (30); regulation of intracellular lipid transport (6); regulation of acylglycerol transport (2); regulation of lipid transport across blood-brain barrier (1); regulation of fatty acid transport (11); regulation of steroid hormone secretion (11); regulation of androstenedione secretion (1); regulation of testosterone secretion (2); regulation of phospholipid transport (5)
Aspect: biological process
Evidence codes: IEA electronic annotation; ISS sequence or structural similarity

Genes annotated directly (3):
- ABCA3 (ATP binding cassette subfamily A member 3): involved in, IEA
- SURF4 (surfeit 4): involved in, ISS
- SAR1B (secretion associated Ras related GTPase 1B): involved in, ISS; IEA

Further genes annotated to more specific terms (56):
- ABCA12 (ATP binding cassette subfamily A member 12)
- ABCA13 (ATP binding cassette subfamily A member 13)
- ABCA2 (ATP binding cassette subfamily A member 2)
- ABCA5 (ATP binding cassette subfamily A member 5)
- ABCB4 (ATP binding cassette subfamily B member 4)
- ADIPOQ (adiponectin, C1Q and collagen domain containing)
- AKT1 (AKT serine/threonine kinase 1)
- ANGPTL4 (angiopoietin like 4)
- APOA1 (apolipoprotein A1)
- APOA2 (apolipoprotein A2)
- APOA4 (apolipoprotein A4)
- APOC2 (apolipoprotein C2)
- APOE (apolipoprotein E)
- ARV1 (ARV1 homolog, fatty acid homeostasis modulator)
- AVPR1B (arginine vasopressin receptor 1B)
- CRHR1 (corticotropin releasing hormone receptor 1)
- CRY1 (cryptochrome circadian regulator 1)
- CRY2 (cryptochrome circadian regulator 2)
- CSN1S1 (casein alpha s1)
- CYP19A1 (cytochrome P450 family 19 subfamily A member 1)
- EEPD1 (endonuclease/exonuclease/phosphatase family domain containing 1)
- EPRS1 (glutamyl-prolyl-tRNA synthetase 1)
- GALR1 (galanin receptor 1)
- GDF9 (growth differentiation factor 9)
- GH1 (growth hormone 1)
- GPS2 (G protein pathway suppressor 2)
- IRS2 (insulin receptor substrate 2)
- KCNK9 (potassium two pore domain channel subfamily K member 9)
- LAMTOR1 (late endosomal/lysosomal adaptor, MAPK and MTOR activator 1)
- LIPG (lipase G, endothelial type)
- LPCAT3 (lysophosphatidylcholine acyltransferase 3)
- LPL (lipoprotein lipase)
- MAPK3 (mitogen-activated protein kinase 3)
- NAXE (NAD(P)HX epimerase)
- NKX3-1 (NK3 homeobox 1)
- NMB (neuromedin B)
- NR1H2 (nuclear receptor subfamily 1 group H member 2)
- NR1H3 (nuclear receptor subfamily 1 group H member 3)
- NUS1 (NUS1 dehydrodolichyl diphosphate synthase subunit)
- OSBPL6 (oxysterol binding protein like 6)
- PLA2R1 (phospholipase A2 receptor 1)
- PRELID1 (PRELI domain containing 1)
- PTCH1 (patched 1)
- REPIN1 (replication initiator 1)
- SCP2 (sterol carrier protein 2)
- SHH (sonic hedgehog signaling molecule)
- SIRT1 (sirtuin 1)
- SPP1 (secreted phosphoprotein 1)
- SYK (spleen associated tyrosine kinase)
- THBS1 (thrombospondin 1)
- TMEM97 (transmembrane protein 97)
- TNFRSF11A (TNF receptor superfamily member 11a)
- TNFSF11 (TNF superfamily member 11)
- TTC39B (tetratricopeptide repeat domain 39B)
- TTC39D (tetratricopeptide repeat domain 39D)
- ZNF579 (zinc finger protein 579)
